Disease: Urolithiasis
Species: Homo sapiens
Database: DisGeNET, all sources
UMLS: C0451641
Class: Disease or Syndrome

Score 0.3 or more (3):
- GGCX (gamma-glutamyl carboxylase)
- APRT (adenine phosphoribosyltransferase)
- SLC26A1 (solute carrier family 26 member 1)

Score 0.1 to 0.3 (13):
- CLDN14 (claudin 14)
- EPB41L2 (erythrocyte membrane protein band 4.1 like 2)
- GCKR (glucokinase regulator)
- PKN1 (protein kinase N1)
- TFAP2B (transcription factor AP-2 beta)
- VDR (vitamin D receptor)
- RGS14 (regulator of G protein signaling 14)
- BCAS3 (BCAS3 microtubule associated cell migration factor)
- FTO (FTO alpha-ketoglutarate dependent dioxygenase)
- MINDY4 (MINDY lysine 48 deubiquitinase 4)
- DGKH (diacylglycerol kinase eta)
- PDILT (protein disulfide isomerase like, testis expressed)
- INMT-MINDY4 (INMT-MINDY4 readthrough (NMD candidate))

Score below 0.1, mostly text-mined (56):
SPP1, CASR, PTH, AGXT, ALB, IL1B, IL1RN, IL6, UMOD, KL, AGT, AHSG, ALPP, AR, ATHS, BGLAP, CALCA, CALCR, CDH1, CSTB, NQO1, FBL, GGT1, IL1A, INSRR,
LCN2, LPO, NAGLU, PON1, SCN7A, SLC3A1, SLC34A1, SLPI, SOD1, TERT, TBX18, RAPGEF5, OGA, CCL27, ZNF365, ATRNL1, HAVCR1, PDLIM3, NBAS, NAT10, TRPV5, ZNF410, SLC26A6, ASRGL1, SLC22A12,
ARL5B, GGTLC5P, GGTLC3, GGT2P, GGTLC4P, LOC110283621
